PC(16:0/14:1(9Z))
Homo sapiens, Harmonizome dataset HMDB Metabolites of Enzymes

Link: http://www.hmdb.ca/metabolites/HMDB07966
Set type: metabolite
Association: protein-metabolite associations by manual literature curation
Measurement: association by literature curation

Genes (77):
ABCB4, APOA5, ARFGAP1, ATP10A, ATP10B, ATP10D, ATP11A, ATP11B, ATP11C, ATP8A1, ATP8A2, ATP8B1, ATP8B2, ATP8B3, ATP8B4, ATP9A, BDH1, CEPT1, CHKA, CHPT1, CLC, LCAT, LPCAT1, LPCAT2, LPCAT3,
LRAT, LYPLA1, LYPLA2, MOGAT2, PCTP, PCYT1A, PCYT1B, PEBP1, PEBP4, PEMT, PITPNA, PITPNB, PITPNM1, PITPNM2, PITPNM3, PLA2G10, PLA2G12A, PLA2G12B, PLA2G15, PLA2G1B, PLA2G2A, PLA2G2C, PLA2G2D, PLA2G2E, PLA2G2F,
PLA2G3, PLA2G4A, PLA2G4B, PLA2G4C, PLA2G4D, PLA2G4E, PLA2G4F, PLA2G5, PLA2G6, PLB1, PLCD3, PLD1, PLD2, PLD3, PLD4, PLD6, PLSCR1, PLSCR2, PLSCR3, PLSCR4, PLSCR5, PLTP, PNPLA6, PTDSS1, SCGB1A1,
SGMS1, SGMS2
